# cell proliferation increased WBPhenotype:0000172

Organism: Caenorhabditis elegans
Source: WormEnrichr library Phenotypes WormBase 2018
Set type: genes associated with a phenotype

Genes (103):
- atg-7 (Ubiquitin-like modifier-activating enzyme ATG7)
- B0336.7 (THAP-type domain-containing protein)
- bcas-2 (Pre-mRNA-splicing factor SPF27)
- bud-31 (Protein BUD31 homolog)
- C16C10.4 (putative histone deacetylase complex subunit SAP18)
- cacn-1 (Splicing factor Cactin)
- cal-6 (pseudo)
- cbp-1 (Protein cbp-1)
- cdc-5L (Cell division cycle 5-like protein)
- cki-1 (Cyclin-dependent kinase inhibitor 1)
- cmd-1 (Calmodulin;EF-hand domain-containing protein)
- cyn-11 (Peptidyl-prolyl cis-trans isomerase 11)
- ddx-15 (Pre-mRNA-splicing factor ATP-dependent RNA helicase ddx-15;RNA helicase)
- ddx-23 (putative ATP-dependent RNA helicase DDX23)
- eftu-2 (Tr-type G domain-containing protein)
- egl-44 (TEA domain-containing protein;Transcription enhancer factor-like protein egl-44)
- egl-46 (Transcription factor egl-46)
- emb-4 (AAA_12 domain-containing protein;DNA2/NAM7 helicase-like C-terminal domain-containing protein;Intron-binding protein aquarius)
- exc-7 (RRM domain-containing protein)
- gen-1 (GEN1 Holliday junction resolvase homolog)
- gpch-1 (G patch domain-containing protein 1 homolog)
- gut-2 (U6 snRNA-associated Sm-like protein LSm2)
- hrpa-1 (Heterogeneous nuclear ribonucleoprotein A1)
- hrpc-1 (RRM domain-containing protein)
- isy-1 (Protein isy-1)
- K09E4.1 (Protein kinase domain-containing protein)
- let-858 (Pre-mRNA-splicing factor CWC22 homolog)
- lgg-3 (Ubiquitin-like protein atg-12)
- lin-14 (Protein lin-14)
- lin-23 (F-box domain-containing protein;F-box/WD repeat-containing protein lin-23)
- lin-35 (Retinoblastoma-like protein homolog lin-35)
- lsm-6 (U6 snRNA-associated Sm-like protein LSm6)
- lsm-7 (U6 snRNA-associated Sm-like protein LSm7)
- mag-1 (Protein mago nashi homolog)
- mfap-1 (Microfibrillar-associated protein 1)
- mog-1 (putative pre-mRNA-splicing factor ATP-dependent RNA helicase mog-1)
- mog-2 (putative U2 small nuclear ribonucleoprotein A')
- mog-4 (putative pre-mRNA-splicing factor ATP-dependent RNA helicase mog-4)
- mog-5 (putative pre-mRNA-splicing factor ATP-dependent RNA helicase mog-5)
- mtr-4 (mRNA transport homolog 4)
- nssp-65 (Activin_recp domain-containing protein)
- pab-1 (Polyadenylate-binding protein)
- pabp-2 (RRM domain-containing protein)
- plrg-1 (Pleiotropic regulator 1)
- prp-17 (Pre-mRNA-processing factor 17)
- prp-18 (Pre-mRNA-splicing factor 18)
- prp-19 (Pre-mRNA-processing factor 19)
- prp-21 (uncharacterized protein)
- prp-3 (U4/U6 small nuclear ribonucleoprotein Prp3)
- prp-31 (U4/U6 small nuclear ribonucleoprotein Prp31)
- prp-38 (Pre-mRNA-splicing factor 38)
- prp-4 (Pre-mRNA processing factor 4 (PRP4)-like domain-containing protein)
- prp-40 (Pre-mRNA-processing factor 40 homolog B;WW domain-containing protein ZK1098.1)
- prp-6 (Pre-mRNA-processing factor 6)
- prp-8 (Pre-mRNA-splicing factor 8 homolog)
- prp-9 (Matrin-type domain-containing protein)
- rack-1 (Small ribosomal subunit protein RACK1)
- rbm-34 (RRM domain-containing protein)
- rbm-39 (RRM domain-containing protein)
- repo-1 (Splicing factor 3A subunit 2)
- rgs-5 (RGS domain-containing protein;Regulator of G-protein signaling rgs-5)
- rnp-2 (RRM domain-containing protein)
- rnp-3 (RRM domain-containing protein)
- rnp-4 (RNA-binding protein rnp-4)
- rnp-5 (RRM domain-containing protein)
- rsp-2 (putative splicing factor, arginine/serine-rich 2)
- rsp-3 (putative splicing factor, arginine/serine-rich 3)
- rsp-4 (putative splicing factor, arginine/serine-rich 4)
- rsp-6 (putative splicing factor, arginine/serine-rich 6)
- rsr-1 (PWI domain-containing protein)
- rsr-2 (SRRM2 protein homolog rsr-2)
- ruvb-1 (RuvB-like 1)
- sap-49 (Splicing factor 3B subunit 4)
- sfa-1 (Branchpoint-bridging protein)
- sftb-1 (Splicing factor 3B subunit 1 domain-containing protein)
- skp-1 (mammalian SKIP (Ski interacting protein) homolog)
- skr-1 (Skp1-related protein)
- skr-2 (Skp1-related protein)
- sluh-7 (Pre-mRNA-splicing factor SLU7)
- smg-1 (Serine/threonine-protein kinase smg-1)
- snr-1 (Small nuclear ribonucleoprotein Sm D3)
- snr-2 (putative small nuclear ribonucleoprotein-associated protein B)
- snr-3 (Sm domain-containing protein;putative small nuclear ribonucleoprotein Sm D1)
- snr-4 (putative small nuclear ribonucleoprotein Sm D2)
- snr-5 (putative small nuclear ribonucleoprotein F)
- snr-6 (putative small nuclear ribonucleoprotein E)
- snr-7 (putative small nuclear ribonucleoprotein G)
- snrp-200 (U5 small nuclear ribonucleoprotein 200 kDa helicase)
- snrp-3 (U1 small nuclear ribonucleoprotein C)
- snrp-40.1 (U5 small nuclear ribonucleoprotein 40 kDa protein)
- snrp-40.2 (WD_REPEATS_REGION domain-containing protein)
- snu-13 (Small nuclear ribonucleoprotein associated homolog 13)
- snu-66 (SNU66/SART1 family protein)
- sqst-5 (ZZ-type domain-containing protein)
- stip-1 (Septin and tuftelin-interacting protein 1 homolog;Tuftelin interacting protein N-terminal domain-containing protein)
- syf-1 (Pre-mRNA-splicing factor SYF1)
- syf-2 (Pre-mRNA-splicing factor syf-2)
- syf-3 (Pre-mRNA-splicing factor Syf1/CRNKL1-like C-terminal HAT-repeats domain-containing protein)
- T01B7.13 (uncharacterized protein)
- teg-4 (Splicing factor 3B subunit 3)
- uaf-2 (RNA-binding protein;Splicing factor U2AF 35 kDa subunit)
- ubl-5 (Ubiquitin-like protein 5)
- usp-39 (Ubiquitin carboxyl-terminal hydrolase 39)
